Organism: Homo sapiens
Source: ChEA3 tissue library, circulatory
Content: genes co-expressed with the factor in samples of this tissue

Co-expressed genes (300):
OR7A5 CACNG2 RPL9P30 INSL4 PTPN2P1 GLRA3 RP11-665C16.1 RP11-29O13.1 GAPDHP39 SYT10 GPX6 POU5F1P5 CTD-3145H4.1 RP11-744K17.8 ATP8A2P3 SLC18A1 AP000866.1 RPS3AP32 AGBL1 ZP2 C4orf50 AP1B1P1 CLCN3P1 RP11-697N18.2 TMPRSS15
RP11-477G18.2 SYF2P2 PKD1L3 TMPRSS12 PRMT8 NECTIN4 MED15P7 SPCS2P3 DUTP1 AKAP17BP PSMD8P1 RPL13AP17 RP11-407P15.1 CTD-2666L21.1 RP11-573G6.2 AC104651.2 RP3-455H14.1 SLC25A5P4 ATP6V0E1P2 SYCP2L KRT18P7 SLC6A12 FDPSP3 RP11-56B16.2 MDGA2
RP11-1166P10.6 RPL21P71 NLRP13 ST13P21 CTC-523E23.10 GLULP6 KRT18P37 RP11-144O23.8 OR4F17 WSCD2 SEPTIN7P1 HMGB1P42 OR5AZ1P DSG4 OR11K2P TPTE RP11-760D2.13 RBISP1 NANOGNB SEPTIN14P1 CTD-2017C7.3 RP11-359P18.1 OR4F4 RP11-429P7.1 IGHV3-16
AC011998.2 RP11-170L3.7 MED28P8 ARL2BPP6 SEPTIN14P24 SDAD1P3 LILRP1 RP11-486M3.2 RP11-321L2.3 OR4F5 THAP12P5 AP000275.64 SPAG11A RP11-213G2.5 NDUFAF4P2 RP11-552J9.9 XXBAC-BPGBPG24O18.1 RP11-812E19.5 AP000593.5 RPL36P16 RPL23AP85 ABCD1P2 AC009263.2 RP11-456J20.1 DNAJA1P1
HMGN2P19 MTND2P31 COX6A1P3 RP11-175P13.3 CELA3A TUBAP4 RP11-809H16.3 OXT RP11-142C4.4 RPL23AP29 ATP5MGP3 RP11-384C12.1 NPM1P28 AC092573.2 HMGB1P26 AGGF1P8 SEPTIN7P4 SUMO2P20 RP11-156F23.2 HNRNPDLP2 RP11-560B16.5 HMGB1P48 HDAC1P2 RP11-1021N1.1 RP11-90E9.1
RPS7P13 SDAD1P2 PAICSP3 CTB-1144G6.5 RNASEH1P2 SORCS3 RP11-448N11.2 ACSBG2 TBC1D26 TPTE2 SEPTIN7P5 AC073465.1 RAB41 HMGN2P6 RPF2P1 MYT1 RP11-669B18.1 RP11-77G22.2 RP11-1084J3.1 AC004980.9 RPS3AP14 RP11-83M16.3 RP11-84C10.1 HAUS1P2 CTC-454I21.3
HNRNPA1P73 USP8P1 C14orf39 GNG5B RP11-201K10.3 C12orf56 ERHP1 XAGE5 AD000091.3 NPM1P45 KLF17 RP11-42O15.2 RP11-449L13.2 EPS15P1 OSTCP6 UBE2NP1 RP11-278C7.1 EIF4EP5 LRRC37A5P DCAF13P1 RP5-837M10.1 RPS23P10 PON1 ZNF812P CYP51A1P1
RP11-136I13.1 AC105402.2 RP11-400K9.2 PPIAP19 ADAM3A MMP13 GJD4 RP11-379B18.1 MAGOH3P RPL5P33 RAD9B TSPAN1 RP4-764D2.1 PRSS55 AC108039.1 IGSF11 SLC6A2 RPS3P7 RP11-123M21.2 GRM5 CLDN22 RPL7P56 RP11-254G11.1 RPLP0P7 OSTCP2
ERICH6 RP11-500M8.6 HYAL4 RBMS2P1 RP11-1018J11.1 ZNF876P RPL23AP15 RPL23AP52 TRIM60P14 VPS26AP1 CH17-39B16.1 UBA52P3 RP11-333A23.1 ATP5MGP4 HTR3B AF196972.4 RP11-522B15.6 RP11-382N13.3 TPT1P14 CNOT7P1 PSMD12P1 SNX6P1 AP000654.5 RP11-477G18.1 VDAC1P11
RP11-651P23.2 RPL7P45 RP11-64D22.1 H2AZP3 GAPDHP76 STPG2 DENND10P1 AC011933.2 CTD-3131K8.1 RPS26P6 RP11-51L5.3 NELL1 RPL18AP7 RPS7P15 EEF1GP4 RP11-220D10.1 RP13-926M18.1 ST13P12 C16orf82 RP11-444E17.6 RP11-417L14.1 SLC25A5P8 RPL26P30 RPS7P5 GRAMD4P7
GLIPR1L1 SNRPCP3 CD46P1 GAPDHP31 RP1-309K20.6 CTC-512J14.5 CTD-2410N18.1 RP3-522P13.1 GLRXP3 BCAP31P1 RP11-1072C15.1 USP9YP4 RP11-1036F1.1 RPL21P110 PLA2G4E GTF2F2P1 RPL21P111 RPL3P12 PSMC1P11 RP1-274L7.4 RP11-391L3.5 MYOZ3 RP3-406A7.3 CTD-2158P22.4 DYDC2
RPL26P37 RP11-195B21.3 CLIC1P1 RP11-173E2.1 GLRX3P2 AC096664.1 HNRNPKP2 GLRA2 RP13-228J13.5 HNRNPA1P58 RP11-766H1.1 ZNF214 RP11-114F3.2 ATP5MC2P1 STMN1P1 RPL7P24 RPS12P28 CFL1P6 GRM4 PRH1-PRR4 RP11-681N23.1 ALDOAP1 YWHAZP5 GAPDHP14 RRM2P3

Transcription factor: VSX1 (visual system homeobox 1)
